GO term: single thymine insertion binding
Species: Canis lupus familiaris
Database: Gene Ontology annotations
Description: Binding to a double-stranded DNA region containing a single thymine insertion or a deletion that results in an unpaired thymine.
Identifier: GO:0032143
Parent terms: is a single base insertion or deletion binding
Aspect: molecular function
Evidence codes: IEA electronic annotation

Genes annotated directly (2):
- MSH6 (mutS homolog 6): contributes to, IEA
- MSH2 (mutS homolog 2): contributes to, IEA
